Organism: Homo sapiens
Source: Harmonizome dataset NURSA Protein Complexes
Set type: protein complex
Association: protein-protein complex associations by identification of protein in complex recovered using IP-MS
Measurement: protein complex by immuno-precipitation followed by mass spectrometry

Genes (243):
ACOXL, ACTB, ACTC1, AKAP8, ALDOA, ALYREF, AMBRA1, ANXA1, ANXA2, C4B, CBLL1, CCT4, CCT8, CDC42BPA, CDC5L, CDK12, CPD, CPSF6, CUEDC2, DBT, DCD, DDB1, DDX17, DDX21, DDX39A,
DDX41, DDX46, DDX5, DDX50, DHX15, DHX9, DIDO1, DKC1, DLAT, DLST, DMAP1, DNAJA1, DNM2, DSG1, DSP, EBNA1BP2, ECT2, EDC4, EEF1A1, EEF1D, EEF1G, EEF2, EFTUD2, EIF2S1, EIF4A2,
EIF4A3, ELOA, EPRS1, EXOSC10, EXOSC4, EXOSC6, EXOSC7, EXOSC9, FBL, FHL3, FKBP15, FLNA, FNBP4, FYCO1, GAPDH, GAPDHS, GAR1, GLYR1, GNL3, GTF2I, GTF3C5, H1-1, H1-3, HCFC1, HDLBP,
HNRNPA1, HNRNPA3, HNRNPAB, HNRNPF, HNRNPK, HNRNPL, HNRNPR, HNRNPU, HP1BP3, HSP90AA1, HSP90AB1, HSP90B1, HSPA1B, HSPA1L, HSPA2, HSPA5, HSPA6, HSPA8, HSPD1, ILF2, ILF3, IQGAP1, KARS1, KIF23, LAS1L,
LDHB, LIG3, LMNA, LMTK1, LUC7L3, LYZ, MAD1L1, MAGED2, MAP4K5, MAP7D3, MARS1, MATR3, MDC1, MKI67, MPO, MSH2, MSH6, MTREX, MYBBP1A, MYH9, MYL9, NACA, NAT10, NDRG1, NFATC1,
NOLC1, NOP2, NOP56, NOP58, NPM1, NUCLEOLIN, NUMA1, PABPC1, PARP1, PBRM1, PCBP1, PCBP2, PDCD11, PKM, PLIN3, POLDIP3, POLR1C, POLR1G, PPP1R16B, PRDX1, PRP4K, PRPF3, PRPF40A, PRPF6, PRPF8,
PUF60, PWP2, QKI, RACGAP1, RAD50, RAPGEF2, RBM15, RBM28, RBM39, RBMXL1, REXO1, RFC1, RFC2, RFC3, RFC4, RFC5, RIF1, RNF4, RPA1, RPL10, RPL10A, RPL11, RPL13, RPL13A, RPL14,
RPL15, RPL17P39, RPL18, RPL19, RPL21, RPL3, RPL4, RPL6, RPL7, RPL7A, RPL8, RPL9, RPLP0, RPS3, RPS3A, RPS4X, RPS4Y1, RPS6, RPS8, RRBP1, RUVBL1, RUVBL2, SAFB, SCAF11, SERPINC1,
SET, SF3A1, SF3B2, SF3B3, SFPQ, SHANK3, SLCO1B3, SLTM, SMARCA4, SMARCD1, SNRNP200, SPAG9, SPATS2, SRPK1, STK10, STX16, TARDBP, TBL3, TCOF1, TKT, TOP1, TOP1MT, TOP2A, TOP2B, TP53BP1,
TRIM21, TRIM25, TRIM28, TRIM39, TUBA1C, TUBA3E, TUBB, TUBB2A, TUBB4B, TUBB6, U2AF1, U2AF2, UBA1, VIM, WDR3, WDR36, WTAP, XRCC6

Set: BL2441 (RNF4)
